Organism: Homo sapiens
Source: Biocyc, Enrichment Map gene sets

Genes (1):
ACADSB

Pathway: 2-methyl-branched fatty acid β-oxidation
Identifier: PWY-8181
